# TRIM28-17542650-NTERA2-HUMAN

Organism: Homo sapiens
Source: Harmonizome dataset ChEA Transcription Factor Binding Site Profiles
Set type: transcription factor binding site profile
Association: gene-transcription factor binding site profile associations from low-throughput or high-throughput transcription factor functional studies
Measurement: association by data aggregation

Genes (913):
ASNS, ABCC1, PRKY, FANCF, ST14, OR1G1, GPC6, NCAM2, NDRG1, ZNF461, LDHB, EFNB2, C12orf57, BEX3, TLN2, VRK2, BSND, BST1, HIF1A, HJV, CBLN1, PNMA2, ZDHHC17, SERPINA3, NBR2,
SMC3, ZSCAN20, CRHBP, ZNF875, LBR, TMCC3, MMRN2, MEOX2, TADA2A, CLSTN3, CRYAA, ASAP1, WNT6, NOS1AP, CTSG, CHST1, PROS1, GPR31, PTGS1, MKLN1, TRABD, PHGDH, ATG4C, TRIM49, ZFP37,
BRAF, RAB35, ACTN4, FRG1, RNH1, CEBPZ, GALC, STAC, RRAS2, IL17A, AICDA, GSC, PGAM4, SMOC1, XRCC2, DDX10, FGF20, SMAD1, PSG5, DKK2, DLX5, PARP1, ZIM2, ZNF14, TREM2,
DDX50, ACSL3, MGR2, PSG1, SERPINA1, METTL2B, C1QA, FZD1, MGAT5, P2RY4, DCTD, RASA3, EIF4EBP2, DGKD, LCP2, MFGE8, BCL3, EMX2, DPPA2, ASCL1, MTPN, PARVA, RAB21, FOXL1, MGST1,
PARVG, NOD1, MTM1, CCL4, KLF12, CETN3, ACADM, HAO2, PLEKHA4, EDN2, RCC1, INSM1, PPIH, WWP2, PLPP3, RAP2A, RIPK1, SLIT1, UPP1, FHIT, VSIG4, CHD2, TXNRD1, GLI3, SIX6,
DCP1A, JAG2, SOX1, PRKX, VIPR2, CUL2, NDRG2, PCP4, NFAM1, SALL1, PSG8, UNC5B, ABI1, MSH6, UBE2H, STAT1, FOXP1, TBX15, TXNDC12, LIMK1, SCRT2, JADE3, TULP1, BTNL8, LPIN1,
KCNC1, BRD1, ALDH2, HMGN5, LARGE1, CCR4, BMS1, SOX9, PIM2, PDE3A, MOGS, MYO3A, EDEM1, NALF2, CHD7, FGF9, FAM3D, FOXF1, GPC1, ZNF10, STK39, BMPR2, HAND1, ENPP7, SPIN3,
GRIK4, TDP1, ZNF12, NINJ2, SMYD5, HUNK, PNOC, SPTBN1, NEUROG1, MECOM, OR4N4, PKHD1, TAF7, OR4F3, MYEOV, CPXM2, VRK1, CCN2, GAS7, KLF5, MYH7, NNMT, MACROD1, CHST3, HOOK1,
KCNH4, MFAP1, LTBP2, DOK2, IRS1, DPF3, BNIP3, BAG3, GNPAT, STAG2, CMC1, CNIH3, PIN4, APBA2, THOC1, TIMP4, GBX2, POMT1, GAGE1, GDF2, BIRC8, SNX8, PABPN1, TERF2, FOXJ2,
PAPPA, CSF2RA, FMO1, IGHG2, DRD2, MC3R, ODC1, PTN, CDY2A, HLA-DOB, OR6Q1, SERPINE1, ACKR3, ABCD2, CLIC4, SPCS1, PLAT, H2BC21, BPY2, CBLB, RRM1, ALS2, LYN, DLX1, PIAS1,
OST4, KCNA4, IGF1R, GFI1, MAPT, LRP5, PARN, ZNF8, ZNF28, FMOD, SENP2, APIP, IL2RG, SYT3, OLIG3, KCNG1, NOVA1, GLRX3, ARL4C, EEA1, TRPA1, SHC3, RAB3B, TAL1, PDIA3,
RAP1A, SLC3A2, SOX8, SYN1, HGD, OR6S1, TTTY8, H1-6, FURIN, CST8, OR2J2, LAD1, STAG3, FGF14, SYT10, SULF2, FAM9C, PIM1, TKT, FOXD2, PTH1R, MMAA, AJAP1, ZIC2, EBPL,
TGM6, PUDP, BACH2, GPC3, SOX21, SAMD4A, TAL2, RNASE3, SVIL, CCKBR, SASH1, SARS2, FABP9, CERS5, LMO1, TSPAN2, ERBB3, MKI67, MGR6, BTAF1, TSN, FOXB1, IGBP1, ZNF20, BMF,
PAK2, SIRT4, MEF2C, CNGA3, EPS8, EOMES, RAB29, SALL3, ZSCAN21, RAI2, LZTS1, DCT, NRF1, ZIC5, SIX1, FOXL2, ZNF80, NEK7, FZD8, PCDH8, IPO11, ATP5PO, DLG1, TYRO3, SNORD116@,
DTNB, ARRB1, ESM1, COPS8, DAD1, RALA, ARL4A, CD44, KAT6A, SYN3, ADORA2B, TBR1, FN3K, FLRT2, PFDN4, RAB18, EDDM3A, IGF2R, LSAMP, MED14, DMAP1, CD99, SULT1A1, SNW1, RAB17,
MYCL, ATN1, HSPA1A, LCT, VCAN, EFNA5, BBS4, POGZ, HAND2, HSPB1, OPRK1, RFPL3, RBM17, GRID1, WEE1, OAT, SGPP2, NR2E1, KLF15, MSI1, PLEK2, PDCD2, SDF2, CABP2, RAB7A,
ZNF43, XRN2, GPR39, AHR, SUMO1, EXOC1, RXFP2, CALCB, RAB2A, GUCY2C, LHX5, ZNF26, NUP50, WFDC1, UBXN10, SUMO2, MPHOSPH8, HSPB8, FOXN3, RPS4X, ANXA2, MEP1A, KIF25, CD38, FAM3C,
LRP2, FGF6, DKK3, IGFBP2, GRPR, RUNX3, PTPN2, NMI, COG5, MCM5, EVL, LRRC2, SLC32A1, TOP1, SFTA2, SLC31A2, RAMP1, RASD2, DLX6, CRADD, PROX1, MGMT, PINK1, PTMS, CD55,
P2RX3, HEY1, PPP1R12A, PZP, PPIF, ULK1, PDK1, TFF3, SP4, BMP7, JAG1, CDX2, CSMD2, CREB1, RAB30, CDK6, ZBED1, ZNF77, ADCY2, ERI1, FOLH1, DKKL1, OR5H2, CERS2, DHRS3,
SMOC2, PDZD2, OR13C4, B3GALNT1, EFNB1, ZNF84, KCND3, ID4, HLX, CAP2, TTLL2, SND1, MKNK1, CUL4B, ALX4, APLNR, SMO, AP4M1, GGH, TENT4A, MYO3B, ZBTB8A, BTNL2, ISL1, NOS3,
RORA, FNDC3A, OTX2, TBX20, IGFBP5, JUN, PSG3, BLCAP, ARL5A, MGR4, ZNF182, TRHDE, RHEB, LRFN5, STEAP1, KRT7, LHX4, CLEC1A, HTRA1, SSBP2, TPH2, SOST, PDIA4, LHX9, OR4Q3,
ERC2, SRSF9, NEUROG3, TSPY1, ACVR1, CPSF2, MGAT1, SGCG, KCNE4, CNMD, SLC10A2, WNT11, SPP2, VAPB, DLL1, DUS4L, MCPH1, COG6, INHBA, STX11, SSR2, FARS2, EIF4E2, RWDD3, FRAT2,
TGM4, MTX2, CLEC4D, OAZ2, MYO5C, ERBB4, CD9, LRRC4C, PDPK1, GRB14, E2F1, FOXA1, MKRN1, ARFGEF1, MATN1, SHROOM2, CMC2, SFTPD, AASS, NT3, FGF2, REXO1L1P, ZNF93, PAQR8, CAV3,
TGIF2, CD180, NXF5, ONECUT1, ADCY5, THBS2, AP1S3, RYR2, MYO10, DAPK1, ICA1, RSPH1, MEIS1, HMGB1, ZNF16, WNT7A, LRCH4, SHOX, SSBP3, KIF2A, LIFR, SFSWAP, CKAP5, PRDM5, TOMM70,
TRIM9, ANKH, LMO2, DLX2, TTTY12, DOCK5, NXPH1, CERS6, OR4D9, GDF11, ASAP2, OLIG2, CPT1B, PDE1C, FBXO34, GSDME, STON2, FBLN5, INHA, CALN1, NELL2, NXPH4, SNX19, MDN1, MKRN3,
OR1L4, KCNQ1, FOXD3, GDNF, SGK1, GRIK3, OTOS, SFRP1, NUAK1, MYF6, SRSF6, UNC5D, LEF1, ADCY1, ZNF35, WDR11, ANXA8, EMP2, AKAP3, BCL9, PHF14, SOX17, EPHA4, USP9Y, ID1,
KCNA1, EGLN3, OPRD1, IGFBP6, FSTL1, ZNF75D, CDK14, AGGF1, GAB2, LY96, DHX15, KCNK1, RSF1, PARP4, NFIA, BCAT1, ATP4A, OR2V2, NEBL, TTC19, SLC7A5, IPMK, POLR2B, NPY4R, ZP4,
KCNF1, GHRHR, BTG1, OR1A2, SUCNR1, ZNF711, WDFY2, PEX5, MSH2, KCNA5, SPART, ELK3, PUM1, PRDX4, MSX1, NCF4, ARX, ING5, SNTG1, SPDYA, HRK, SOD1, PITX1, CCN1, WNT5A,
ZFPM1, ETV6, CA11, WT1, ZNF91, RET, CD2, GFRA1, BTD, NHS, ERCC6, SPOCK1, FBXL7, EPHA7, IL12B, MGLL, ZNF160, STIM1, ARL2, THOC3, SMYD2, FBXL4, DPP4, KCNA3, IL9R,
S100Z, NEFM, AOAH, SESN3, LIPH, DGKI, SYT12, LMO3, RGS20, ST6GAL1, ZNF32, GNAI1, ATP6V0A4, AP1S2, FER, FAM107A, CDH11, FBXO21, GPR26, DAZL, RAB20, CNNM3, DTX3, PRL, SSPN,
IMPA2, CUL3, CHST7, GPC4, DSCAM, PRDM1, AURKAIP1, TEX28, VGF, ASB10, CSRP3, CAP1, TBX3, ZNF708, THRB, NPY1R, CCDC6, AP2A2, NPM2, LRFN2, NUP42, AGBL3, NEUROG2, CCND2, BDNF,
PTPRG, DHX34, GREM2, ESX1, BANF2, MTMR7, ABCC6, MS4A7, PALM2AKAP2, RFXAP, CFTR, PTPRU, FRZB, MANF, PTCH1, TIAM1, RPE65, IRX1, PAX9, PDE1B, DEFA1, KLF6, ETFB, EXOC2, TGDS,
BRD2, SCN7A, CXCL12, CSAD, ZNF354A, RAD18, DEK, BMP4, ZNF45, NPTX2, SASH3, DEFA5, HMGN3, DYRK2, ABCA4, TMEM11, PSG2, PREX1, ADA, AVPR1A, ENC1, BMPER, MMP25, CNR2, CMKLR2,
SLC24A2, LRRC7, GHR, DCN, ZFP1, EXT2, FZD7, SYNPR, INHBE, KAT5, FZD3, DIAPH3, IRS2, UCP1, PSG11, DCD, KCNH1, TLR5, FGD4, RAD1, PRSS16, TNKS, SEPTIN9, HCLS1, AKAP9,
BUB3, IL1R1, OPTN, PMS1, TULP4, IPO8, XPOT, EREG, TRIO, RAP2B, GSK3B, FMN2, OR4M2, EPHA1, AHSP, NR4A3, SSB, PALS2, UPP2, ATL1, MYO5A, EPN1, PAX6, ADIG, ST3GAL3,
KIF2C, KCND2, MYO7A, TEAD1, HPCA, MYOM2, ACTN1, CHKA, NCOA1, NCS1, SERPINF2, SKP2, TBL1X, ID2, RFPL2, BAMBI, NXPH2, TLR3, CSRP2, LRIG2, FGF23, S1PR1, ALDH1L1, FUT8, CLCN5,
FAT1, PLK3, EMP1, PPP1R13B, HPS3, PODXL, IRX2, MSRA, FCN2, DDR2, CNOT8, DNAH9, ADAR

Study: PMID:17542650
